Gene list: predominant
Species: Homo sapiens
Database: Harmonizome dataset GeneRIF Biological Term Annotations
Set type: biological term
Association: gene-biological term associations from literature-supported statements describing functions of genes
Measurement: association by literature curation

Genes (361):
RS1, ACTR6, ELANE, BRCA2, SLC12A3, F10, DES, NPTN, FLOT1, PLAU, CD80, NELFE, TNFSF13, HRAS, MMP9, ETV4, PPARD, TLN2, LAMA5, GLI2, SP1, CCL3, IL2, FOXG1, TGFBI,
KLK3, LCN6, PTGS1, IGF1, F11, POLD3, CFB, PLAUR, HLA-DRB1, LPAR2, SIX1, PAX5, IFNG, PRSS1, TNFSF8, SERPINE1, PRKCZ, PHEX, NR1H3, IL6, DCLRE1C, NR0B1, FNBP1L, LPAR6, PPIA,
SLC25A20, KLK5, APOA1, CHMP2B, NFATC1, PRKCA, SSTR2, CDC42, ITGA8, FUS, RAD9A, CHRM2, ATXN3, APOC3, NR5A1, LIPG, ARID1A, ABCC4, ORAI1, PDE4B, CLN3, CLU, RUNX3, MSH6, TH,
MMP3, P2RY6, SMAD2, ARG2, SLC2A4, MAPK3, IL10, PTPN11, PRRT2, FPR1, SMC1A, KLK7, CADM1, ESR2, CD19, CHRM3, STAT5A, LTC4S, BDNF, MTAP, SKIC2, A4GALT, JAK2, SIRT1, CCL18,
CYP2C9, TOPORS, CENPA, CYP2A, LRP1, GRHL3, TP63, ARHGAP26, KCNA5, CHFR, LGALS3BP, GRK6, TGFB1, IL4, BNIP3, SMAD4, ADAM10, CYBB, MIR122, IL1R2, VCP, PKP2, VWF, CRP, REL,
CD44, IL33, FLG, CYP26B1, ADCY3, COMT, DISC1, PIP5K1C, MYBPC3, MUC5AC, MSH2, HJV, BRCA1, INSR, UGT2B7, SFRP1, BID, CCL5, SLC41A1, HLA-B, F2RL1, SLC2A1, TLE1, INS, SLC6A4,
TPM1, PRDM9, CXCL1, SMC3, CA7, RHOA, BIRC5, GRN, SDC4, CASP8, MAPK1, HP, VIPR1, CHRM1, HK2, CHRNA7, F2R, ACTB, BMPR2, TP53, PLK1, STAT1, PAX2, HAVCR2, UCN,
RAB37, HAPLN4, ERBB2, SOCS1, BAX, STEAP1, CD1A, SKP2, CHI3L1, ROCK1, SLC2A3, STAT6, RAF1, IL18, TPM2, HNF1A, IL1RN, KLK2, ATM, STXBP5L, CEBPA, NXPH1, DNMT3B, SOD1, UGT1A6,
GNAQ, P2RY2, TRPM6, PIK3CD, IL32, NLRP1, ADRA1B, F7, SORT1, SEMG1, CYP2A13, VEGFA, CD46, TLR2, MUTYH, DNASE2B, CHGA, CBX5, ACTA1, BCL2, HAS1, LRRK2, SELL, IGFBP4, PGR,
ACVRL1, MTOR, ADCY6, PAPSS1, PRKCE, PLA2G4A, ADCYAP1R1, CXCL9, ACTG1, SCD, ICOS, NCF1, EWSR1, MITF, NFKB2, CXCL8, EP300, RAB5A, CDKN2A, POU2F2, WT1, HSPB1, GSTT1, AKT1, MPDZ,
PRKAG3, PROS1, STAT3, CNGB3, CYP17A1, XRCC5, FUT4, CYP1B1, NPAT, IKZF1, SOX2, CXCR4, HDAC8, CANT1, APP, PABPC1L, CAV1, CTSW, DRD2, PDCD1, EPB41L3, F3, PIGR, LRP6, BAD,
HAPLN2, VASP, OLIG2, VAPB, RECQL, SMAD3, SPARC, TTF1, KIT, HTT, SHH, MECP2, TFE3, RAB11B, C9orf72, PSEN1, SDC1, TRPM7, FOXO3, BCL6, GATA3, FUT7, LITAF, RALBP1, CCR5,
ACE, FANCC, SAA1, CD209, EGFR, BICD2, ADRB3, ITGB1, CXCL10, TFPI, ITGA3, FLOT2, GSK3B, TPP1, PIK3CB, IRS2, G6PD, ESR1, SELE, MUM1, GSTM1, ELF2, PNPLA3, EDN1, DRD4,
PAFAH1B1, CREB3L1, ID2, ENG, POU2AF1, H2AX, CD163, ARHGEF17, AGER, GLRX3, GNAS, CHEK1, EFHD2, RET, FBN1, IGFBP3, SDHD, SLC18A1, PTGS2, MUC2, WNT5A, ABCG2, TFAP2A, FTO, C2,
ROCK2, FHL1, KCNQ4, MIR21, PTPN4, MLH1, KRAS, HBD, GJB2, DDB1, CD247
